Hereditary Motor and Sensory-Neuropathy Type II
Homo sapiens, Enrichr library DisGeNET

Set type: genes associated with a disease
Resource: https://www.disgenet.org

Genes (35):
AARS1 AGPAT2 AIFM1 BSCL2 CHCHD10 DHTKD1 DNAJB2 DNM2 FIG4 GARS1 GJB1 HOXD10 HSPB1 IGHMBP2 KIF1A KIF1B KIF5A LMNA LRSAM1 MAD2L1BP MFN2 MME MORC2 MPZ NEFL
PMP22 RETREG1 RNMT SCN9A SLC25A46 SPTLC1 TFG TRPV4 VCP WNK1
